Gene set: PMC8567280-EMBR-22-e53014-s007.xlsx-Sheet1-Nearest Genes To BAZ2A-bound C2-Enhancers BAZ2A
Species: Homo sapiens
Database: Enrichr library Rummagene transcription factors
Study: PMC8567280
Set type: gene sets mined from supplementary tables of open-access papers
Resource: https://rummagene.com/

Genes (867):
A4GALT, AACS, AANAT, ABCG1, ABHD12, ABHD16B, ABI2, ABLIM2, ABTB1, ACAA1, ACACB, ACOT11, ACSBG2, ACSS1, ACTB, ACYP1, ADA, ADAM30, ADAP1, ADAR, ADARB1, ADCK2, ADCY8, ADGRG1, ADRM1,
ADTRP, AEBP1, AGTPBP1, AHRR, AK1, AKNA, ALAS1, AMN, AMZ1, ANAPC7, ANGPTL2, ANGPTL4, ANGPTL6, ANKRD63, ANKRD9, ANO1, ANPEP, AP1M1, AP5Z1, APOBEC3B, APOBEC3D, APOBEC3F, APOBEC3G, APOBEC3H, AQP6,
AQP7, AQP7B, AQP7P3, ARF6, ARHGAP35, ARHGAP8, ARHGEF18, ARL8B, ARRDC2, ARRDC3, ARSG, ASB1, ASGR1, ASS1, ATF5, ATG101, ATP6V0E2, ATP6V1F, ATP8B1, AVL9, AXIN2, BAIAP2, BANP, BCL2, BCL2A1,
BCL7A, BCR, BEGAIN, BGN, BIN1, BNIP3, BOC, BRI3, BRSK1, BRSK2, C1QL1, CABLES1, CALCRL, CALM1, CALML5, CAMK2A, CAMK2B, CAMKK1, CAMSAP1, CAPN13, CAPZB, CARM1, CASP8, CASZ1, CCDC34,
CCDC40, CCDC57, CCDC88C, CCL19, CCNK, CD247, CD27, CD300LB, CD7, CD81, CD82, CD93, CDC7, CDH11, CDH16, CDH5, CDKN2AIP, CDR2, CELA2A, CELA2B, CELSR1, CEP164, CEP295NL, CERCAM, CES3,
CHCHD6, CHID1, CHRAC1, CHRNA4, CHSY1, CILP2, CLIC4, CMTM1, CNTN2, COBL, COL13A1, COL27A1, COMP, COQ8A, CORO2A, COX4I2, COX6B2, COX8A, CPA1, CPNE2, CPSF4L, CPZ, CREB3, CRTC1, CRYGN,
CSDC2, CSF1R, CSF2, CSF3R, CSPG4, CST7, CTAGE1, CTAGE15, CTAGE4, CTAGE6, CTAGE8, CTAGE9, CTBP2, CTCF, CTDSP2, CTNNB1, CTU2, CUX1, CXCR4, CYB561, CYP46A1, DAB2IP, DAPK2, DCK, DCN,
DDC, DEGS2, DENND3, DGKA, DGKD, DIO1, DIP2A, DISC1, DLG1, DLGAP4, DLK1, DNAAF8, DNAJB6, DOCK2, DOK4, DOT1L, DPEP1, DPM2, DPP9, DRC7, DSN1, DSTN, DUSP2, DUSP6, DUSP7,
DYNC1H1, EAF1, EDN2, EEIG1, EFHD2, EFNB1, EFR3B, EHD1, EIF4A2, EIPR1, ELAVL2, ELFN2, ELN, EMC10, EMILIN3, EML1, EMX1, EN1, EPHX1, EPS8L2, EPS8L3, ETV3L, EVC, EVL, EVPL,
EXOC3, EZR, F2RL3, F3, FAM107A, FAM117B, FAM168B, FAM186B, FAM221B, FAM222A, FAM3D, FAM53A, FASN, FASTKD4, FBLN2, FBRSL1, FBXO15, FBXO27, FCHO1, FEM1A, FGD2, FGF16, FGF18, FGFR4, FITM1,
FKBP1B, FLI1, FMNL2, FOXC1, FOXC2, FOXK1, FOXK2, FOXL1, FRMD8, FRMD8P1, FSCN1, FZD7, GABARAPL2, GALC, GATA5, GATA6, GCOM1, GET4, GFI1, GGT5, GINS2, GIPC3, GLI2, GLTP, GNA12,
GNA15, GNAQ, GNAZ, GOLGA3, GOLGA5, GPER1, GPIHBP1, GPR132, GPR17, GPR4, GPR68, GPSM1, GPT2, GRHPR, GRIFIN, GRIK3, GRIP2, GRK2, GRK5, GRM3, GTF2I, GTF2IRD1, GUCA1B, GYPC, H1-8,
H6PD, HAAO, HAUS3, HDAC11, HDAC7, HEXB, HHIPL1, HIP1, HIP1R, HIPK3, HIVEP1, HMBOX1, HORMAD1, HPD, HRH1, HSPA12B, HSPG2, HTRA1, HTRA3, ICA1L, ICAM2, ID3, IDO2, IFFO2, IFNAR1,
IGDCC4, IL10, IL17C, ILDR1, IMPA2, INF2, INO80C, INPP5A, INPP5D, INPP5F, INS, INSL3, INSM1, INSYN2B, INTS1, IQCN, IRF4, ISYNA1, ITGB4, ITPKB, JARID2, JMJD7-PLA2G4B, JPH2, KCNAB2, KCNE4,
KCNIP3, KCNJ11, KCNK9, KCTD5, KCTD6, KDM1B, KDM4B, KDM5C, KDM8, KIAA0513, KIF21B, KIF24, KIF3B, KIF5A, KIFBP, KIFC3, KLC4, KLF16, KLF2, KLF4, KLF6, KLHL40, KRT79, KRT8, KRTAP2-1,
KRTAP2-2, KRTAP2-3, KRTAP2-4, KRTAP9-2, KRTAP9-3, KRTAP9-4, KRTAP9-6, KRTAP9-7, KRTAP9-8, KRTAP9-9, LAPTM4A, LAPTM5, LAT2, LCK, LCN15, LDLR, LGALS2, LGALS3BP, LGMN, LITAF, LRG1, LRP5, LRRC25, LRRC32, LRRC74A,
LRSAM1, LRTM2, LSM14B, LSM7, LSMEM2, LTB4R, LTB4R2, LTBP2, LYL1, MAD1L1, MAFA, MAFK, MANBAL, MAP1LC3A, MAP1LC3B, MAP1LC3B2, MAP2K2, MAP3K14, MAP3K4, MAPK8IP3, MAPKAPK5, MAPRE1, MAST3, MATK, MBOAT2,
MBP, MCFD2, MCTP1, MDH2, MED26, MED27, MEF2A, MFNG, MGME1, MIA2, MIB1, MICAL2, MICALL2, MKI67, MLKL, MLPH, MLXIP, MMD, MMP15, MORN3, MOV10, MPG, MRC2, MROH1, MRPL38,
MSANTD1, MT1X, MT2A, MTCL2, MTSS2, MUC5B, MVK, MXD4, MYBL2, MYBPC3, MYL10, MYL7, MYL9, MYLK2, MYO15B, MYO18A, MYO7A, MYO9B, MYOM3, MYOZ3, MYZAP, N4BP3, NAALADL1, NACAD, NAT10,
NCK2, NCOR2, NCS1, NDEL1, NECTIN1, NFIX, NIBAN3, NINJ1, NIPA2, NIPAL4, NIPSNAP3A, NIPSNAP3B, NISCH, NKX6-2, NLRC5, NMT1, NOG, NOS3, NR1D1, NSD2, NTPCR, NTSR1, NUDCD3, NUDT16L1, OGDH,
OLFML2B, ORAI2, ORC6, OSBPL2, OSBPL5, OSM, OTULINL, PACRG, PACS2, PAMR1, PAPOLB, PAQR6, PARP2, PAX5, PBX4, PCDHGC5, PCNX1, PCSK6, PDCD2L, PDK1, PDLIM4, PDLIM7, PDPN, PDXK, PDZD2,
PEF1, PEMT, PEX10, PFKFB3, PGBD5, PGF, PGPEP1, PGS1, PHF19, PHLPP1, PHYHIP, PIEZO1, PIH1D1, PIK3C2B, PIK3CB, PIK3CD, PITRM1, PJA1, PKD1L1, PKD1L2, PKN1, PLA1A, PLA2G4B, PLCD1, PLCG2,
PLD1, PLEKHG3, PLEKHH1, PLEKHM2, PLIN4, PLXNA1, PLXNB2, PLXNC1, PLXND1, PNLDC1, PNOC, POLR2C, POLR2M, PON3, POPDC2, POR, POU3F2, PPP1R27, PPP2R5C, PPP6R3, PPY, PRAG1, PRAM1, PREX1, PRF1,
PRKAR2B, PRKCZ, PRKD1, PRMT2, PROCR, PRPF3, PRR15L, PRR7, PRSS53, PRX, PSD2, PSMB7, PTCH2, PTGIS, PTPN4, PTPRF, PTPRH, PTPRS, PTTG1IP, PXDN, PXMP2, PYCR1, PYGB, QKI, QPRT,
QRICH2, QSOX2, R3HDML, RAB10, RAB35, RAB3IL1, RAD51AP2, RALGPS1, RAPSN, RASA3, RASAL1, RASD1, RASSF2, RBM20, RBMX, RBPJL, RCN3, RENBP, RETN, RFC2, RFX1, RGS10, RGS14, RGS3, RHBDF2,
RHOB, RHOD, RILPL2, RIN3, RIPPLY1, RMI2, RNF111, RNF213, RNF223, RNF4, RPRM, RPS14, RPS23, RSPH3, RTF2, RTL9, RTN4, RUFY1, RUNDC3B, RUNX1, S100PBP, S1PR1, S1PR4, SACK1C, SALL4,
SAMTOR, SARAF, SARDH, SCAP, SCARB1, SCN7A, SCNN1A, SCPEP1, SCRT2, SDC1, SDC3, SDR42E1, SELENOI, SEMA3F, SEMA4C, SEMA6C, SENP8, SEPTIN1, SERBP1, SERPINA11, SERPINH1, SH2B3, SH2D3C, SH3BP2, SH3BP4,
SHQ1, SIM2, SIPA1L1, SIPA1L3, SIT1, SKI, SKIL, SLA2, SLAMF8, SLC12A3, SLC25A10, SLC25A19, SLC25A25, SLC26A11, SLC27A1, SLC2A9, SLC35A4, SLC35E2A, SLC35E2B, SLC35H1, SLC38A8, SLC46A2, SLC4A1, SLC51A, SLC66A2,
SLC66A3, SLC6A18, SLC6A4, SLC6A6, SLC6A7, SLC7A5, SMAD6, SMAD7, SMARCA4, SMIM18, SMIM5, SMNDC1, SNORC, SNPH, SNTA1, SNX21, SNX29, SNX29P2, SORL1, SOX4, SPATA32, SPC24, SPDEF, SPON2, SPRY1,
SRC, SRPK2, SS18L1, SSBP3, SSR2, ST3GAL2, ST6GAL1, STAB1, STAT1, SULF2, SUN1, SUN2, SUPT3H, SYDE1, SYF2, SYNGR1, SYNJ2, SYT11, TACC2, TACC3, TADA2B, TAF8, TANGO2, TAX1BP1, TBC1D14,
TBC1D16, TBC1D24, TBC1D30, TBL2, TBX15, TBX2, TBX4, TCF25, TECPR2, TERT, TET3, TFAP4, TFG, TGFB3, TGFBR3, TIE1, TIMM29, TIMP2, TIPE1, TKT, TLR5, TMBIM6, TMC6, TMEM119, TMEM120A,
TMEM132B, TMEM161A, TMEM181, TMEM184B, TMEM204, TMEM270, TMEM44, TMOD1, TNFRSF4, TNFSF10, TNFSF14, TNRC18, TNS3, TOB1, TOP1, TOP1MT, TP53I11, TP63, TPM2, TRAF3, TRAPPC10, TREX1, TRIM14, TRPV1, TRPV3,
TSGA10IP, TSLP, TSPAN4, TSPAN9, TTC24, TTYH2, TTYH3, TYRO3, UBASH3A, UBL4A, UBP1, UCP3, UGGT1, UHRF1, UNC13D, UNC50, USE1, USP25, USP35, USP40, USP7, UTS2, VAV2, VGLL4, VMAC,
VOPP1, VSTM2L, WASF2, WDR20, WDR33, WDR38, WDR45, WDR45B, WDR54, WFIKKN2, WFS1, WIPF1, WIPF3, XXYLT1, YWHAH, ZFAND4, ZFAT, ZFP36L2, ZFYVE21, ZFYVE28, ZMIZ2, ZMYND11, ZMYND8, ZNF124, ZNF136,
ZNF185, ZNF22, ZNF236, ZNF276, ZNF408, ZNF469, ZNF486, ZNF506, ZNF664, ZNF670, ZNF679, ZNF704, ZNF722, ZNF735, ZNF750, ZNF786, ZYG11A
